GO term: dipeptide transport
Species: Caenorhabditis elegans
Database: Gene Ontology annotations
Description: The directed movement of a dipeptide, a combination of two amino acids by means of a peptide (-CO-NH-) link, into, out of or within a cell, or between cells, by means of some agent such as a transporter or pore.
Identifier: GO:0042938
Parent terms: is a oligopeptide transport
Child terms with annotated genes: dipeptide transmembrane transport (3)
Aspect: biological process
Evidence codes: IDA direct assay; IMP mutant phenotype

Genes annotated directly (2):
- pept-1 (Peptide transporter family 1): involved in, IMP PMID:12939266; IMP PMID:15155758
- pept-3 (Peptide transporter 3): involved in, IDA PMID:10734106

Further genes annotated to more specific terms (1):
- pept-2 (Peptide transporter family 2)
